MHC class I NK cell receptor 2DL2 (CD158b1)
Therapeutic Target Database, clinical trial target

Gene: KIR2DL2
Synonyms: p58 natural killer cell receptor clone CL-43; p58 NK receptor CL-43; Natural killer-associated transcript 6; NKAT6; NKAT-6; Killer cell immunoglobulin-like receptor 2DL2; CD158B1; CD158 antigen-like family member B1
Class: Immunoglobulin
Function: Receptor on natural killer (NK) cells for HLA-Cw1, 3, 7, and 8 allotypes. Inhibits the activity of NK cells thus preventing cell lysis.

Drugs by highest clinical status
Phase 2: IPH-2102 (antagonist); mab 1-7F9; IPH-2101 (modulator)
